Phenotype: Bitemporal hollowing
Species: Homo sapiens
Database: Human Phenotype Ontology gene annotations
Description: Depression of profile in both temporal regions.
Identifier: HP:0025386
Parent terms: is a Abnormality of the periorbital region

Genes with this phenotype in their diseases (3):
- EXOC2 (exocyst complex component 2): neurodevelopmental disorder with dysmorphic facies and cerebellar hypoplasia (OMIM:619306, 1/3)
- PTPMT1 (protein tyrosine phosphatase mitochondrial 1): neurodevelopmental disorder with ataxia and brain abnormalities (OMIM:621199, 2/6)
- SPTBN1 (spectrin beta, non-erythrocytic 1): developmental delay, impaired speech, and behavioral abnormalities (OMIM:619475, 1/29)
